Organism: Homo sapiens
Source: miEAA, GO Annotations indirect mature

microRNAs (75):
- hsa-miR-620
- hsa-miR-346
- hsa-miR-6880-5p
- hsa-miR-6086
- hsa-miR-181a-5p
- hsa-miR-26a-5p
- hsa-miR-4720-5p
- hsa-miR-6829-3p
- hsa-miR-3152-5p
- hsa-miR-29b-3p
- hsa-miR-455-5p
- hsa-miR-4683
- hsa-miR-4768-3p
- hsa-miR-6836-3p
- hsa-miR-16-5p
- hsa-miR-24-3p
- hsa-miR-335-3p
- hsa-miR-522-3p
- hsa-miR-4642
- hsa-miR-15b-5p
- hsa-miR-26b-5p
- hsa-miR-2682-3p
- hsa-miR-1270
- hsa-miR-30d-3p
- hsa-miR-488-5p
- hsa-miR-3944-5p
- hsa-miR-221-5p
- hsa-miR-143-5p
- hsa-miR-6778-3p
- hsa-miR-1246
- hsa-miR-2113
- hsa-miR-15a-5p
- hsa-miR-3165
- hsa-miR-6500-3p
- hsa-miR-5680
- hsa-miR-98-5p
- hsa-miR-5692a
- hsa-miR-298
- hsa-miR-192-5p
- hsa-miR-3614-5p
- hsa-miR-215-5p
- hsa-miR-4716-5p
- hsa-miR-550a-3-5p
- hsa-miR-27a-3p
- hsa-miR-6844
- hsa-miR-8071
- hsa-miR-30a-3p
- hsa-miR-4433a-3p
- hsa-miR-4799-3p
- hsa-miR-324-5p
- hsa-miR-1304-5p
- hsa-miR-409-3p
- hsa-miR-3135a
- hsa-miR-92a-3p
- hsa-miR-5685
- hsa-miR-1271-3p
- hsa-miR-4690-3p
- hsa-miR-125a-5p
- hsa-miR-6791-3p
- hsa-miR-550b-2-5p
- hsa-miR-5586-5p
- hsa-miR-224-3p
- hsa-miR-30e-3p
- hsa-miR-6781-3p
- hsa-miR-3157-5p
- hsa-miR-7151-5p
- hsa-miR-550a-5p
- hsa-miR-8073
- hsa-miR-124-3p
- hsa-miR-6765-5p
- hsa-miR-335-5p
- hsa-miR-99b-5p
- hsa-miR-5588-5p
- hsa-miR-377-5p
- hsa-miR-148a-3p

microRNA set: positive regulation of protein deacetylation (GO:0090312)
